Organism: Drosophila melanogaster
Source: ChIP-Atlas target genes
Method: ChIP-seq peaks within 5 kb of the transcription start site, averaged over public experiments; at most 1,000 genes are listed

Genes ranked by mean peak score (1000):
ORY, Gpa2, siz, pyd, CG15403, CG4998, fru, Shrm, Idgf6, Sarm, CG42590, RhoGEF3, alpha-Est9, toc, RapGAP1, LpR2, Svil, CG43693, Orct, CG42354, Jon66Cii, Jon66Ci, ec, CG7120, ush,
PpD6, CG32305, CG32301, Fuca, CG11714, alpha-Est10, Bx, CG7720, CG6891, CCKLR-17D3, CG32982, Dys, Dyrk2, tou, CG13707, CG10184, Wdr62, mfas, msi, CG42268, retinin, CG33060, CG13056, CG44245, Gyg,
CG2082, mwh, dysc, CG8679, primo-2, primo-1, kmr, Ubc87F, LysD, LysB, CG9119, Argk1, CG15822, Lmpt, brat, spir, Gdap2, SP1173, CG8519, su(Hw), Polr2I, CG31321, CG43288, CG15571, CG15570,
upd2, boi, Dgk, sm, raskol, CG5704, CG15879, CG42753, CG18367, Jhbp1, IM18, Eglp1, CG43209, CG42560, CG42559, CG10332, CG17544, CG1146, Ae2, CG42353, Pde8, Fatp3, CG12017, pros, CG10481,
CG34462, CG34461, Sfp84E, Os-C, CD98hc, BaraA2, BaraA1, CG4962, Pax, MAPk-Ak2, CG42699, CG13046, CG13045, CG4744, bru2, CG11588, CG17698, CG42591, wbl, CG33454, CG33453, smash, metro, CG13218, Elp6,
Dic1, CG10019, Jhbp2, CNMa, pdm3, chn, Nt5b, Pepck2, qm, Srp19, Cln7, CG14834, sdt, CG42674, chas, PGRP-LB, CG10183, spartin, Cpr62Bb, spri, pk, nAChRbeta1, PsGEF, LpR1, CG32170,
sals, Cpr62Bc, kl-5, shps, CG6356, CG32369, CG13229, CG3009, CG44329, CG15765, AgmNAT, Rac2, CG14835, sick, Nost, shn, shot, Loxl1, CG11334, sgg, Manf, CG14879, CG6836, CG32204, p130CAS,
RhoGAP18B, lectin-37Db, CG15468, Arms, MFS10, EndoB, Eglp2, twz, Atpalpha, wgn, RpL29, CG9752, CG33226, CG30287, CG30286, CG30283, path, CG8172, CG11333, CG43195, CG42691, CG42690, CG34426, CG13311, CG13310,
CG3770, CG15861, cpo, Duox, Trpm, Mp, Lpin, esn, bbg, Argp, mesh, bnk, CG1544, meep, CG6928, sky, Cipc, CG2991, Acbp5, Ect3, Calx, lectin-37Da, Lectin-galC1, RpS21, CG3104,
CG43446, Sgf29, zormin, kst, dnc, TER94, Obp99c, Gycalpha99B, CG7582, Np, CG34268, SP, CG43147, CG42481, srp, wtrw, CG17816, ArgRS-m, Sfp77F, CG43931, CG3097, CG11131, dpr8, CG45690, y,
Rgk1, Slc45-1, ppk8, CG43813, CG31862, Plp, Tim17a1, GstD9, GstD10, Prip, CG14609, imd, GstE9, GstE8, GstE7, Dp1, CG9815, ImpL2, DIP-alpha, CG2875, AstA-R1, RhoGEF64C, CG7514, CG18418, CG15876,
CG17562, Tsp74F, CG9733, PAN3, CG43072, Or85f, CG17350, scrib, Cyp4c3, tkv, CG5418, AkhR, Aatf, eIF3f1, brv1, CG32212, CG31191, NPF, CG12783, CG10340, Aldh-III, Spn, sut2, Picot, FER,
rdhB, Tlk, RpLP0, CG7133, CG7130, CG2790, CG12851, SiaT, E23, CG8838, phyl, sra, Sfp79B, HnRNP-K, for, Hph, CG30015, HisRS, GstT4, CG12725, CG9812, CG17834, Tmhs, CG14621, CrebB,
Rcd2, CG18530, Cnx99A, nrv1, CG9682, CG34299, sea, fabp, CG17047, subdued, CG34105, CG12491, CG13743, CG8568, CG3626, CG4000, CG43277, CG32812, Mctp, Girdin, CG18404, MnM, Lac, CG11961, Jabba,
mub, rho-6, cnc, CG34458, CG34457, CG11300, IRSp53, CG32074, CG14143, Ldh, Ugt302K1, Ugt302E1, CG13203, Obp44a, nuf, Ugt316A1, Sfxn2, CG31437, Bin1, Dscam1, eIF3j, CG12134, Gr33a, mthl10, Cpr64Ad,
Indy, Ptp61F, CG33511, 312, Obp69a, CG30089, CG10026, CG6244, CG13445, Eglp3, Femcoat, Jupiter, CG11044, Eglp4, CG30377, CG32695, CG46306, CG13004, CG13875, MsrA, CG44624, Sod3, CG5445, CG32633, dbf,
CG10317, obst-F, CG42833, CAH3, shd, ana, CG44625, CG6435, CG6429, Tpst, CG46311, klar, Ncc69, Paics, Gga, mtd, alphaKap4, CG1572, Treh, Cpr49Ag, Cpr49Af, CG6426, CG6421, tadr, Vha36-2,
peo, Aldh, chrb, hemo, CG43210, l(3)mbn, Ir67a, mex1, eya, Pdp1, CG15473, CG1142, Ntmt, CG30010, CG42673, Inos, M7BP, HisT, nemy, jdp, CG7992, cu, nur, elB, wb,
spz, CG33090, CG15286, JMJD7, Cog6, CG10738, GstS1, CG30456, CG9899, CG43207, CG13545, yuri, fz, CG13285, CG44251, CG15247, Ziz, Obp28a, rols, comm3, glob1, N, CG7889, CG14196, IP3K1,
blot, Cpr49Ae, yellow-k, Rab32, par-1, CG32264, Pde11, Drs, DJ-1alpha, CG1468, CG42663, lark, eco, wrm2, wrm1, Ccdc114, Abd-B, CG6023, Ptpmeg, fs(1)M3, Grip, CG31446, CAP, eEF1beta, Psi,
robo2, blw, CG42260, Mef2, Rubicon, KP78b, KP78a, NijB, Mcad, Ank2, edl, CG6118, Act88F, CG18507, btsz, CG34224, CG34223, CG13227, CG13217, CG3376, Cpr62Ba, CG14223, wuc, form3, Cpr65Ec,
mtgo, Vdup1, CG7049, Ssu72, Gs1, CG3164, rdx, witty, CG3961, eEF2, Rbp9, aralar1, nolo, Cyp12e1, P5cr-2, CG15020, Semp1, CG15255, Eip75B, Zw, CG34260, CG9689, CG9686, CG13810, IA-2,
Jheh3, CG43069, CG4839, CG9628, CG33939, Prx2, Tak1, CG5823, Eip63F-1, Mhcl, CG8034, st, CG42514, Cpr47Ee, Cpr97Ea, cib, CG13577, PCB, conv, Sps1, CG30384, CG10939, CG14270, CG10804, CG10803,
CG10802, Toll-7, elgi, Pka-C3, GXIVsPLA2, Ugt301D1, CG10211, pav, Sqor, Ptp10D, brn, Xpac, Cmtr1, CG15375, trbl, CG15059, CG8728, CG34430, CG30380, CG30379, l(2)10685, jvl, MFS3, CG11263, CG45061,
Oatp58Dc, CG13454, CG33483, ITP, CG45060, msopa, Gpo2, Drat, Cyt-b5, Or92a, MtnB, CG46441, CG4459, Sfp70A4, ckn, Cpr47Ed, Pvf2, Or47a, Cpr47Eb, Cpr47Ea, CG43112, CG34227, CG13223, CG31126, Sirt2,
CG4360, link, Roe1, Nadk1b, CG43448, tmod, Tpi, CG31029, unc-5, CG4462, fest, CG14401, NPFR, Osi2, MFS14, Mrp4, CG10163, Trhn, Cpr67Fb, Tctp, SdhC, CG14893, CG9338, CG31675, bin,
prage, CG42579, Socs36E, CG5783, CG17681, CG15155, Baldspot, CG6912, CG42788, CG14625, CG43439, CG32388, CG30050, CG17145, CG5773, CG5770, CG5767, CG34005, Ama, MFS9, CG10527, Pvr, CG31798, Trf5, RpS15Aa,
CG15747, CG12617, Unc-115a, l(2)k10201, Non1, CG33774, Exn, goe, CG6481, Rpi, CG34210, ZnT41F, CG14370, trol, SdhCL, pxb, kra, CG42534, bab2, rho, XRCC1, CG3309, L, smp-30, CanB,
CG13334, CG6966, Muc55B, CG14495, CG11598, Tob, Egfrap, Jhbp5, Polr3I, Nprl2, DENR, CG4880, CG13002, Spn28F, CG43057, CG14277, CG6753, CG11608, cold, Ptth, Pph13, Ipk2, Cib2, CG13937, Aprt,
CG13699, Sik3, CG44433, CG42855, rgn, CG43658, CG15784, Ugt36F1, Ugt36D1, CG7362, Sur-8, CG34280, CG34279, CG14400, Vha14-2, CG17032, Eig71Eb, Eig71Ea, CG7058, CG43084, CG43083, Cpr47Ec, capu, Glut4EF, CG34292,
caps, CG33080, CG11380, CG42823, Galphai, CG15096, CG44435, CG42383, prom, Pgam5-2, CG15873, Rgl, MCU, Gdh, CG8613, tacc, Fas1, Sid, Ser7, SkpA, Hmt4-20, CG42703, CG44434, Mad1, Drep2,
CG11600, beat-IIIc, babos, CG6044, CG31815, ttk, Ctr1A, CG3224, CG31663, CG15358, pont, Sirt6, wrapper, CG13912, CycE, tau, betaTub60D, RpS10a, Hers, Sema5c, CG42824, Lcp1, GLS, Rala, Plc21C,
Ptp99A, CG11825, Cht9, SLO2, Prx6c, CG33474, zyd, CG13059, cbt, snu, bero, Obp56d, Obp56c, Obp56b, Obp56a, squ, grp, CG33552, CG31807, CG9813, CG8870, Reg-5, Orc4, ETH, CG12849,
vg, Nmda1, AspRS, Mmp1, Chsy, CG43707, Rpt6R, CG9717, bun, CG17959, CG14423, CG5151, heph, egl, CG13560, CG15186, Pkc53E, trio, apt, Nplp3, CG42718, CG13062, CG13060, CG13041, twi,
CG42741, GATAe, CG3603, Nrt, Eig71Ec, Vha68-3, Vha68-2, vir-1, Tb, Rsbp15, Cog1, CG4860, CG17404, CG12256, Zasp52, CG4476, Imp, LysX, Aplip1, Thor, gcm, Mtpalpha, CG31709, CG34431, CG2003,
Ak6, nkd, f, ey, CG8960, CG5707, Cpr67Fa1, Su(var)3-7, Ravus, CG11686, Ace, CG9171, ps, Fhos, pigeon, gammaTub37C, drl, CG16781, CG14419, CycB3, Liprin-gamma, CG15629, CG5388, CG5386, CG14377,
CG14374, InR, Egfr, Fcp3C, CG3939, CG9876, CG11378, CG17574, ru, EcR, cv-c, Tsp47F, CG18508, CG12863, CG7029, spin, ftz-f1, Lcp3, Lcp2, CG13917, CG3526, Galphao, nub, CG32512, Inx5,
ct, cos, CG17147, wake, Myo61F, CG9184, Sfp93F, CG5849, CG42870, CG42869, CG34034, comm, Lcp4, CG12730, Best2, Cyp308a1, CG6012, CG31809, CG8306, CG5089, inc, CG34347, Pdrg1, Pal1, Crys,
robl37BC, RpL30, RacGAP84C, Bcat, eEF1gamma, foxo, DopEcR, CG32240, bip1, CG4020, red, Cyp312a1, CG13023, CG11905, DIP-epsilon, CG13982, CG33144, CG10359, CG10357, CG7744, CG5065, CG7420, CG18131, pbl, CG16854,
AstCC, AstC, CG9896, CG9737, CG32373, comr, Fili, glec, lama, Klp64D, Cyt-c1, Cyp4ac3, CG6006, gammaSnap2, ATPsynepsilonL, RpL37-2, CG13086, Cad86C, CG46301, Pdk1, Ssk, CG42798, CtsL1, CG4115, CG43218

Factor: mod_mdg4_
